microRNA set: GO0051084 de novo posttranslational protein folding
Species: Homo sapiens
Database: miEAA, miRWalk GO mature

microRNAs (92):
- hsa-let-7a-5p
- hsa-let-7b-5p
- hsa-let-7c-5p
- hsa-let-7e-5p
- hsa-miR-1-3p
- hsa-miR-100-5p
- hsa-miR-103a-3p
- hsa-miR-106b-5p
- hsa-miR-107
- hsa-miR-10a-5p
- hsa-miR-10b-5p
- hsa-miR-122-5p
- hsa-miR-1226-3p
- hsa-miR-1227-3p
- hsa-miR-1229-3p
- hsa-miR-124-3p
- hsa-miR-1260b
- hsa-miR-128-3p
- hsa-miR-1295a
- hsa-miR-1301-3p
- hsa-miR-1303
- hsa-miR-1307-3p
- hsa-miR-140-3p
- hsa-miR-149-5p
- hsa-miR-151a-5p
- hsa-miR-155-5p
- hsa-miR-15b-5p
- hsa-miR-16-5p
- hsa-miR-17-3p
- hsa-miR-17-5p
- hsa-miR-182-5p
- hsa-miR-183-5p
- hsa-miR-186-5p
- hsa-miR-18a-5p
- hsa-miR-1914-5p
- hsa-miR-193b-3p
- hsa-miR-196a-5p
- hsa-miR-200c-3p
- hsa-miR-21-5p
- hsa-miR-210-3p
- hsa-miR-221-3p
- hsa-miR-222-3p
- hsa-miR-23a-3p
- hsa-miR-23b-3p
- hsa-miR-25-3p
- hsa-miR-26a-5p
- hsa-miR-26b-5p
- hsa-miR-296-3p
- hsa-miR-29a-3p
- hsa-miR-29c-3p
- hsa-miR-301a-3p
- hsa-miR-30a-3p
- hsa-miR-30a-5p
- hsa-miR-30e-5p
- hsa-miR-3176
- hsa-miR-32-5p
- hsa-miR-320a-3p
- hsa-miR-320b
- hsa-miR-324-3p
- hsa-miR-324-5p
- hsa-miR-326
- hsa-miR-330-5p
- hsa-miR-331-3p
- hsa-miR-335-5p
- hsa-miR-340-5p
- hsa-miR-342-3p
- hsa-miR-34a-5p
- hsa-miR-361-5p
- hsa-miR-365a-3p
- hsa-miR-3663-3p
- hsa-miR-378a-3p
- hsa-miR-3934-5p
- hsa-miR-421
- hsa-miR-423-3p
- hsa-miR-455-3p
- hsa-miR-484
- hsa-miR-505-3p
- hsa-miR-505-5p
- hsa-miR-598-3p
- hsa-miR-615-3p
- hsa-miR-644a
- hsa-miR-652-3p
- hsa-miR-744-5p
- hsa-miR-760
- hsa-miR-877-3p
- hsa-miR-877-5p
- hsa-miR-92a-3p
- hsa-miR-92b-3p
- hsa-miR-93-3p
- hsa-miR-93-5p
- hsa-miR-935
- hsa-miR-940
